Organism: Homo sapiens
Source: Harmonizome dataset HMDB Metabolites of Enzymes
Set type: metabolite
Association: protein-metabolite associations by manual literature curation
Measurement: association by literature curation

Genes (80):
- ACAP1 (ArfGAP with coiled-coil, ankyrin repeat and PH domains 1)
- ASAP1 (ArfGAP with SH3 domain, ankyrin repeat and PH domain 1)
- ATP10A (ATPase phospholipid transporting 10A (putative))
- ATP10B (ATPase phospholipid transporting 10B (putative))
- ATP10D (ATPase phospholipid transporting 10D (putative))
- ATP11A (ATPase phospholipid transporting 11A)
- ATP11B (ATPase phospholipid transporting 11B (putative))
- ATP11C (ATPase phospholipid transporting 11C (ATP11C blood group))
- ATP8A1 (ATPase phospholipid transporting 8A1)
- ATP8A2 (ATPase phospholipid transporting 8A2)
- ATP8B1 (ATPase phospholipid transporting 8B1)
- ATP8B2 (ATPase phospholipid transporting 8B2)
- ATP8B3 (ATPase phospholipid transporting 8B3)
- ATP8B4 (ATPase phospholipid transporting 8B4 (putative))
- ATP9A (ATPase phospholipid transporting 9A)
- CAVIN2 (caveolae associated protein 2)
- INPP5D (inositol polyphosphate-5-phosphatase D)
- INPPL1 (inositol polyphosphate phosphatase like 1)
- PIGA (phosphatidylinositol glycan anchor biosynthesis class A)
- PIGB (phosphatidylinositol glycan anchor biosynthesis class B)
- PIGC (phosphatidylinositol glycan anchor biosynthesis class C)
- PIGF (phosphatidylinositol glycan anchor biosynthesis class F)
- PIGG (phosphatidylinositol glycan anchor biosynthesis class G (EMM blood group))
- PIGH (phosphatidylinositol glycan anchor biosynthesis class H)
- PIGL (phosphatidylinositol glycan anchor biosynthesis class L)
- PIGM (phosphatidylinositol glycan anchor biosynthesis class M)
- PIGN (phosphatidylinositol glycan anchor biosynthesis class N)
- PIGO (phosphatidylinositol glycan anchor biosynthesis class O)
- PIGQ (phosphatidylinositol glycan anchor biosynthesis class Q)
- PIGS (phosphatidylinositol glycan anchor biosynthesis class S)
- PIGT (phosphatidylinositol glycan anchor biosynthesis class T)
- PIGU (phosphatidylinositol glycan anchor biosynthesis class U)
- PIGV (phosphatidylinositol glycan anchor biosynthesis class V)
- PIGW (phosphatidylinositol glycan anchor biosynthesis class W)
- PIGX (phosphatidylinositol glycan anchor biosynthesis class X)
- PIGY (phosphatidylinositol glycan anchor biosynthesis class Y)
- PIGZ (phosphatidylinositol glycan anchor biosynthesis class Z (Gwada blood group))
- PIK3C3 (phosphatidylinositol 3-kinase catalytic subunit type 3)
- PIK3CA (phosphatidylinositol-4,5-bisphosphate 3-kinase catalytic subunit alpha)
- PIK3CB (phosphatidylinositol-4,5-bisphosphate 3-kinase catalytic subunit beta)
- PIK3CD (phosphatidylinositol-4,5-bisphosphate 3-kinase catalytic subunit delta)
- PIK3CG (phosphatidylinositol-4,5-bisphosphate 3-kinase catalytic subunit gamma)
- PIP4P1 (phosphatidylinositol-4,5-bisphosphate 4-phosphatase 1)
- PIP4P2 (phosphatidylinositol-4,5-bisphosphate 4-phosphatase 2)
- PISD (phosphatidylserine decarboxylase)
- PITPNA (phosphatidylinositol transfer protein alpha)
- PITPNB (phosphatidylinositol transfer protein beta)
- PITPNC1 (phosphatidylinositol transfer protein cytoplasmic 1)
- PITPNM1 (phosphatidylinositol transfer protein membrane associated 1)
- PITPNM2 (phosphatidylinositol transfer protein membrane associated 2)
- PITPNM3 (PITPNM family member 3)
- PLA1A (phospholipase A1 member A)
- PLCB1 (phospholipase C beta 1)
- PLCB2 (phospholipase C beta 2)
- PLCB3 (phospholipase C beta 3)
- PLCB4 (phospholipase C beta 4)
- PLCD1 (phospholipase C delta 1)
- PLCD3 (phospholipase C delta 3)
- PLCD4 (phospholipase C delta 4)
- PLCE1 (phospholipase C epsilon 1)
- PLCG1 (phospholipase C gamma 1)
- PLCG2 (phospholipase C gamma 2)
- PLCH1 (phospholipase C eta 1)
- PLCH2 (phospholipase C eta 2)
- PLCXD1 (phosphatidylinositol specific phospholipase C X domain containing 1)
- PLCXD2 (phosphatidylinositol specific phospholipase C X domain containing 2)
- PLCXD3 (phosphatidylinositol specific phospholipase C X domain containing 3)
- PLCZ1 (phospholipase C zeta 1)
- PLEKHA8 (pleckstrin homology domain containing A8)
- PLSCR1 (phospholipid scramblase 1)
- PLSCR2 (phospholipid scramblase 2)
- PLSCR3 (phospholipid scramblase 3)
- PLSCR4 (phospholipid scramblase 4)
- PLSCR5 (phospholipid scramblase family member 5)
- PLTP (phospholipid transfer protein)
- PREX1 (phosphatidylinositol-3,4,5-trisphosphate dependent Rac exchange factor 1)
- PTDSS1 (phosphatidylserine synthase 1)
- PTDSS2 (phosphatidylserine synthase 2)
- PTEN (phosphatase and tensin homolog)
- TPTE2 (transmembrane phosphoinositide 3-phosphatase and tensin homolog 2)

Set: PIP(18:1(15Z)/20:1(11Z))
Link: http://www.hmdb.ca/metabolites/HMDB09969
